# glutamate 5-kinase activity

Organism: Macaca mulatta
Source: Gene Ontology annotations
Aspect: molecular function
Evidence codes: IEA electronic annotation

Catalysis of the reaction: L-glutamate + ATP = L-glutamyl 5-phosphate + ADP + H+.

Genes annotated directly (1):
- ALDH18A1 (aldehyde dehydrogenase 18 family member A1): enables, IEA

Identifier: GO:0004349
Parent terms: is a phosphotransferase activity, carboxyl group as acceptor; is a amino acid kinase activity
